Organism: Homo sapiens
Source: KEA3, KinomeScan library
Content: kinases bound by a drug in KINOMEscan assays

Kinases bound (7):
- ALK (ALK receptor tyrosine kinase)
- ABL1 (ABL proto-oncogene 1, non-receptor tyrosine kinase)
- ROS1 (ROS proto-oncogene 1, receptor tyrosine kinase)
- MERTK (MER proto-oncogene, tyrosine kinase)
- MET (MET proto-oncogene, receptor tyrosine kinase)
- AXL (AXL receptor tyrosine kinase)
- EPHB6 (EPH receptor B6)

Set: Crizotinib
